NFKB2 (nuclear factor kappa B subunit 2)
Homo sapiens, ChEA3 tissue library, osteoblast

Content: genes co-expressed with the factor in samples of this tissue

Co-expressed genes (300):
RELB, UBE2L6, TNIP1, FCMR, NFKBIE, CD82, OAS1, CYP2S1, APBB1, SAMHD1, GMPR2, PML, IRAK2, MX1, RSAD2, CCL2, CXCL1, NOD2, ETNK2, FUZ, PLSCR1, TAP1, NFKBIA, EIF4BP7, CPNE1,
TRIM21, DENND2A, LY6E, EBI3, CLMN, CPXM1, CNPY3, IFITM1, OAS2, GPN2, IRF7, PIM2, GUCY2D, XAB2, SIPA1, SDHA, GMPR, H1-10, COASY, NPRL2, H1-0, STXBP2, IL22RA1, TRAF7, INPP5D,
IP6K2, ART5, GCK, UQCRFS1P1, PICK1, ZFYVE19, HES7, SP110, ACADS, SH3BP1, CXCL5, HDAC1, MAEA, SHKBP1, OAS3, UNC45A, SUGP1, HERC6, PTOV1, USP18, HSD17B8, SPATC1L, FMNL1, HLA-B, MX2,
NAT14, MOV10, COG4, GPX1P1, DHPS, MICB, AAMP, CMTR1, NDUFV1, MAP4K2, IFIT1, PTDSS2, GTPBP1, IFI35, IFIT3, NIPSNAP1, IFIH1, ARSL, DNPEP, GPS1, ZNF385A, GSDMD, EIF4A1P2, FGF20, ZC3H12A,
CNP, UCKL1, MRPL49, TUFM, JADE2, CSF3, AKR1B1, GALK1, ABHD8, PEX14, PSMB9, MAF1, UBB, SLC25A28, DRG2, SELENOO, RCCD1, PSME1, KCNAB3, UQCRC1, FAH, FLOT2, IFI6, SHISA5, MRPL38,
ING4, LPAR3, HLA-A, SDR39U1, POU2F2, SLC25A1, CMPK2, RPS3AP49, TRIM14, CYFIP2, F11R, EIF4A1P10, FOXE1, FOXA3, CIAO3, IL1A, TCF21, RTP4, ETV4, IRF9, RIGI, OR7E11P, RAB38, TMEM205, CCL8,
PDE2A, IRF1, RFX5, AUP1, TMEM215, OTUB1, THOC6, TLE1P1, CASR, JUP, DHX58, ERGIC3, PRPF6, MACROH2A1, TUBB4A, CITED4, DHRS1, RPL7A, VRK3, PMPCA, RPL13, ACOD1, JMJD7, THOC5, HPCA,
QARS, DNM1, PMEL, TRIM69, CUEDC2, SAP30BP, PDLIM4, RNF114, MRPS2, NINJ1, RPS6KA1, CREB3L4, BTN3A2, TARS2, KYAT1, USF1, SLC22A4, RP11-5P18.10, TMEM132A, PSMB8, SP100, PSME2P2, EFNA1, RASGEF1C, VPS11,
CXCL3, RANGAP1, EEF1A1, GFRA3, KCTD17, CTD-2576F9.1, PPIF, RP11-137J7.3, GCH1, DDX23, APOBEC3C, SYNGR2, FAM163A, ARRB2, MED25, CSTF1, GOT2, MED16, GATB, TARBP2, IFNLR1, INO80B, ADAM8, KLHDC3, UROD,
RPS3, PLTP, ICAM1, EEF1A1P6, HSF1, ACY1, APOBEC3F, CXCL10, MRPL10, UGT3A2, NELFCD, PARP10, HID1, PCIF1, GAPDH, RGL2, BAX, ALDH16A1, UBL7, DEFA9P, TP53, AC243790.1, UBD, KCNIP3, MCAT,
PRKCQ, INTS11, CPT1C, RPS17P11, AIF1L, SDC1, WDR54, UQCC1, GTPBP6, ATPAF2, KLC4, PIM3, OXA1L, ZNF219, XXBAC-BPG181B23.6, IL20, CADM4, RAB34, SLC15A3, PID1, OASL, CLDN5, WDR18, EIF3FP3, FSD1,
RPL8, PRDX2, OCEL1, RP11-467L13.5, TAF6L, DDX28, UBOX5, AEN, AGBL5, AGPAT2, PIH1D1, RBM4, XRCC3, TBL3, NKX2-6, HCK, NHLRC4, TDRD7, BRAT1, ATG4B, NELFE, NAA80, TSEN34, TRAPPC1, DENND1C
